glial cell development (GO:0021782)
Homo sapiens, miEAA, GO Annotations indirect mature

microRNAs (203):
hsa-miR-106a-5p, hsa-miR-106b-5p, hsa-miR-1193, hsa-miR-1207-5p, hsa-miR-122b-3p, hsa-miR-1251-5p, hsa-miR-1252-3p, hsa-miR-1252-5p, hsa-miR-1253, hsa-miR-1267, hsa-miR-1271-3p, hsa-miR-1279, hsa-miR-128-3p, hsa-miR-1287-3p, hsa-miR-129-1-3p, hsa-miR-129-2-3p, hsa-miR-129-5p, hsa-miR-1292-5p, hsa-miR-130a-3p, hsa-miR-130b-3p, hsa-miR-132-3p, hsa-miR-133a-3p, hsa-miR-136-3p, hsa-miR-138-5p, hsa-miR-139-3p,
hsa-miR-140-5p, hsa-miR-145-5p, hsa-miR-1468-3p, hsa-miR-148b-3p, hsa-miR-151a-5p, hsa-miR-17-5p, hsa-miR-185-3p, hsa-miR-191-5p, hsa-miR-197-3p, hsa-miR-19a-3p, hsa-miR-19b-3p, hsa-miR-203a-5p, hsa-miR-204-5p, hsa-miR-20a-5p, hsa-miR-20b-5p, hsa-miR-21-3p, hsa-miR-211-5p, hsa-miR-212-3p, hsa-miR-221-3p, hsa-miR-2392, hsa-miR-25-3p, hsa-miR-2681-5p, hsa-miR-299-5p, hsa-miR-301a-3p, hsa-miR-301b-3p,
hsa-miR-3065-5p, hsa-miR-30a-5p, hsa-miR-30b-5p, hsa-miR-30c-5p, hsa-miR-30d-5p, hsa-miR-30e-5p, hsa-miR-31-5p, hsa-miR-3127-3p, hsa-miR-3134, hsa-miR-3158-5p, hsa-miR-3163, hsa-miR-3187-3p, hsa-miR-32-5p, hsa-miR-320e, hsa-miR-335-5p, hsa-miR-338-3p, hsa-miR-339-5p, hsa-miR-340-5p, hsa-miR-3529-3p, hsa-miR-3613-3p, hsa-miR-3616-5p, hsa-miR-3618, hsa-miR-3622b-5p, hsa-miR-363-3p, hsa-miR-3658,
hsa-miR-3662, hsa-miR-3666, hsa-miR-367-3p, hsa-miR-3689d, hsa-miR-369-3p, hsa-miR-376a-5p, hsa-miR-4270, hsa-miR-4276, hsa-miR-4278, hsa-miR-4279, hsa-miR-4295, hsa-miR-4307, hsa-miR-4315, hsa-miR-432-3p, hsa-miR-4428, hsa-miR-4434, hsa-miR-4435, hsa-miR-4441, hsa-miR-4470, hsa-miR-4475, hsa-miR-4516, hsa-miR-4528, hsa-miR-4531, hsa-miR-454-3p, hsa-miR-455-5p,
hsa-miR-4656, hsa-miR-4659a-5p, hsa-miR-4659b-5p, hsa-miR-4687-5p, hsa-miR-4688, hsa-miR-4698, hsa-miR-4701-5p, hsa-miR-4720-5p, hsa-miR-4760-5p, hsa-miR-4763-3p, hsa-miR-4776-3p, hsa-miR-4790-5p, hsa-miR-4795-5p, hsa-miR-4799-3p, hsa-miR-4802-3p, hsa-miR-489-3p, hsa-miR-505-3p, hsa-miR-5190, hsa-miR-519a-3p, hsa-miR-519b-3p, hsa-miR-519c-3p, hsa-miR-519d-3p, hsa-miR-526b-3p, hsa-miR-539-5p, hsa-miR-548a-3p,
hsa-miR-548ac, hsa-miR-548ae-3p, hsa-miR-548ah-3p, hsa-miR-548aj-3p, hsa-miR-548aj-5p, hsa-miR-548am-3p, hsa-miR-548aq-3p, hsa-miR-548ar-3p, hsa-miR-548aw, hsa-miR-548az-3p, hsa-miR-548az-5p, hsa-miR-548bb-3p, hsa-miR-548c-3p, hsa-miR-548d-3p, hsa-miR-548e-3p, hsa-miR-548f-3p, hsa-miR-548f-5p, hsa-miR-548g-5p, hsa-miR-548h-3p, hsa-miR-548j-3p, hsa-miR-548s, hsa-miR-548t-5p, hsa-miR-548x-3p, hsa-miR-548x-5p, hsa-miR-548z,
hsa-miR-550a-3-5p, hsa-miR-550a-5p, hsa-miR-550b-2-5p, hsa-miR-555, hsa-miR-5571-5p, hsa-miR-5582-3p, hsa-miR-5588-5p, hsa-miR-5590-5p, hsa-miR-561-3p, hsa-miR-5684, hsa-miR-5703, hsa-miR-573, hsa-miR-576-3p, hsa-miR-588, hsa-miR-596, hsa-miR-602, hsa-miR-6082, hsa-miR-6085, hsa-miR-618, hsa-miR-6740-5p, hsa-miR-6743-5p, hsa-miR-6749-3p, hsa-miR-6754-5p, hsa-miR-6756-3p, hsa-miR-6779-3p,
hsa-miR-6789-5p, hsa-miR-6808-5p, hsa-miR-6813-5p, hsa-miR-6824-5p, hsa-miR-6832-3p, hsa-miR-6851-5p, hsa-miR-6853-5p, hsa-miR-6882-5p, hsa-miR-6884-3p, hsa-miR-6885-3p, hsa-miR-6886-3p, hsa-miR-6893-5p, hsa-miR-6894-5p, hsa-miR-7154-3p, hsa-miR-7159-5p, hsa-miR-765, hsa-miR-766-5p, hsa-miR-7844-5p, hsa-miR-7845-5p, hsa-miR-7847-3p, hsa-miR-7854-3p, hsa-miR-8061, hsa-miR-92a-3p, hsa-miR-92b-3p, hsa-miR-93-5p,
hsa-miR-940, hsa-miR-95-5p, hsa-miR-98-5p
